microRNA set: Dcx
Species: Rattus norvegicus
Database: miEAA, miRTarBase mature

microRNAs (1):
- rno-miR-34a-3p
